GO term: SAM complex
Organism: Candida albicans SC5314
Source: Gene Ontology annotations
Aspect: cellular component
Evidence codes: IBA biological aspect of ancestor; IC inferred by curator
A large complex of the mitochondrial outer membrane that mediates sorting of some imported proteins to the outer membrane and their assembly in the membrane; functions after import of incoming proteins by the mitochondrial outer membrane translocase complex.
Identifier: GO:0001401
Synonyms: mitochondrial sorting and assembly machinery complex; TOB complex
Parent terms: is a mitochondrial outer membrane translocase complex

Genes annotated directly (4):
- MDM10 (Mdm10p): part of, IBA
- SAM37 (SAM complex subunit): part of, IBA
- SAM50 (SAM complex subunit): part of, IBA
- SAM51 (Sam51p): part of, IC PMID:23151513; IBA
